Heterochromia iridis
Homo sapiens, Enrichr library Rare Diseases AutoRIF Gene Lists

Set type: genes associated with a disease
Resource: https://amp.pharm.mssm.edu/geneshot/

Genes (28):
- ERG (ETS transcription factor ERG)
- EDN3 (endothelin 3)
- NSD2 (nuclear receptor binding SET domain protein 2)
- SOX8 (SRY-box transcription factor 8)
- MICA (MHC class I polypeptide-related sequence A)
- SOX9 (SRY-box transcription factor 9)
- POLE (DNA polymerase epsilon, catalytic subunit)
- MYH9 (myosin heavy chain 9)
- LETM1 (leucine zipper and EF-hand containing transmembrane protein 1)
- TACC3 (transforming acidic coiled-coil containing protein 3)
- DHH (desert hedgehog signaling molecule)
- EGR2 (early growth response 2)
- TYRP1 (tyrosinase related protein 1)
- PLA2G6 (phospholipase A2 group VI)
- DACH1 (dachshund family transcription factor 1)
- SOX10 (SRY-box transcription factor 10)
- TYR (tyrosinase)
- MITF (melanocyte inducing transcription factor)
- SNAI2 (snail family transcriptional repressor 2)
- RPE (ribulose-5-phosphate-3-epimerase)
- RET (ret proto-oncogene)
- SLC45A2 (solute carrier family 45 member 2)
- FGFR3 (fibroblast growth factor receptor 3)
- EDNRB (endothelin receptor type B)
- RB1 (RB transcriptional corepressor 1)
- HERC2 (HECT and RLD domain containing E3 ubiquitin protein ligase 2)
- OCA2 (OCA2 melanosomal transmembrane protein)
- PAX3 (paired box 3)
